OR56A3 (Homo sapiens): relations recorded in curated interaction databases

OR56A3 interacts with H2AC4 (IntAct/BioGRID) [PMID 30021884]; H2AC8 (IntAct/BioGRID) [PMID 30021884].